# siderophore biosynthetic process

Organism: Dictyostelium discoideum
Source: Gene Ontology annotations
Aspect: biological process
Evidence codes: IBA biological aspect of ancestor; IEA electronic annotation

The chemical reactions and pathways resulting in the formation of siderophores, low molecular weight Fe(III)-chelating substances made by aerobic or facultatively anaerobic bacteria, especially when growing under iron deficient conditions. The complexes of Fe(3+)-siderophores have very high stability constants and are taken up by specific transport systems by microorganisms; the subsequent release of iron requires enzymatic action.

Genes annotated directly (3):
- DDB_G0286821 (hypothetical protein): involved in, IEA; IBA
- DDB_G0287389 (hypothetical protein): involved in, IEA; IBA
- DDB_G0294004 (hypothetical protein): involved in, IEA; IBA

Identifier: GO:0019290
Synonyms: siderophore anabolism; siderophore biosynthesis; siderophore formation; siderophore synthesis
Parent terms: is a siderophore metabolic process; is a nonribosomal peptide biosynthetic process; is a secondary metabolite biosynthetic process
